Organism: Caenorhabditis elegans
Source: WormBase anatomy annotations

Genes expressed here (4):
- egl-18 (Putative transcription factor egl-18): WBPaper00004833
- elt-6 (Transcription factor elt-6): WBPaper00004833
- hlh-1 (Myoblast determination protein 1 homolog): WBPaper00001358
- mab-5 (Homeobox protein mab-5): WBPaper00040986

Structure: MSpappap
Embryonic cell of pedigree MSpappap.
Identifier: WBbt:0006426
Parent terms: is a body wall muscle cell from MS lineage; is a embryonic cell; is a VMR
